# trpv4

Organism: Homo sapiens
Source: Harmonizome dataset GeneRIF Biological Term Annotations
Set type: biological term
Association: gene-biological term associations from literature-supported statements describing functions of genes
Measurement: association by literature curation

transient receptor potential cation channel, subfamily V, member 4. This gene encodes a member of the OSM9-like transient receptor potential channel (OTRPC) subfamily in the transient receptor potential (TRP) superfamily of ion channels. The encoded protein is a Ca2+-permeable, nonselective cation channel that is thought to be involved in the regulation of systemic osmotic pressure. Mutations in this gene are the cause of spondylometaphyseal and metatropic dysplasia and hereditary motor and sensory neuropathy type IIC. Multiple transcript variants encoding different isoforms have been found for this gene. [provided by RefSeq, Apr 2010] (NCBI Entrez Gene Database, 59341)

Genes (22):
- ITPR3 (inositol 1,4,5-trisphosphate receptor type 3)
- IAPP (islet amyloid polypeptide)
- TRPV1 (transient receptor potential cation channel subfamily V member 1)
- TRPV4 (transient receptor potential cation channel subfamily V member 4)
- COL1A1 (collagen type I alpha 1 chain)
- ITCH (itchy E3 ubiquitin protein ligase)
- TRPV2 (transient receptor potential cation channel subfamily V member 2)
- TRPV3 (transient receptor potential cation channel subfamily V member 3)
- F2RL1 (F2R like trypsin receptor 1)
- ITGB1 (integrin subunit beta 1)
- FST (follistatin)
- ANO1 (anoctamin 1)
- OCRL (OCRL inositol polyphosphate-5-phosphatase)
- PACSIN3 (protein kinase C and casein kinase substrate in neurons 3)
- TRPC1 (transient receptor potential cation channel subfamily C member 1)
- PKD2 (polycystin 2, transient receptor potential cation channel)
- AQP5 (aquaporin 5)
- PGR (progesterone receptor)
- PANX1 (pannexin 1)
- TRPM3 (transient receptor potential cation channel subfamily M member 3)
- ARRB1 (arrestin beta 1)
- OS9 (OS9 endoplasmic reticulum lectin)
